GAGGGGC
Mus musculus, miEAA, miRBase Seed family mature

microRNAs (2):
- mmu-miR-423-5p
- mmu-miR-6921-5p
